# negative regulation of pharyngeal pumping (GO:1903745)

Organism: Caenorhabditis elegans
Source: WormEnrichr library Coexpression Predicted GO Biological Process 2018
Set type: genes predicted for the term from their co-expression with genes already linked to it

Genes (200):
aat-5, abts-3, acr-19, acy-2, aex-3, aex-6, amt-3, avr-14, bug-1, cab-1, cal-2, cal-4, camt-1, cat-1, ccb-1, cdka-1, ceh-18, ceh-24, cha-1, cho-1, ckk-1, ckr-2, clip-1, cmk-1, cpna-4,
cpna-5, cwp-5, daf-37, daf-38, daf-5, dgk-1, dlk-1, dop-1, dop-2, dop-3, dop-5, dop-6, dyn-1, eat-4, egl-10, egl-2, egl-21, egl-23, egl-3, egl-36, egl-47, egl-8, F10E7.9, F21D12.3, F54C9.7,
flp-1, flp-11, flp-12, flp-13, flp-17, flp-18, flp-20, flp-21, flp-22, flp-3, flp-7, flp-8, flp-9, gar-1, gar-2, gar-3, gbb-1, gbb-2, gcy-15, glc-3, glr-3, glr-5, gnrr-4, gpa-14, gpa-2,
gpa-3, gpa-7, gpcp-1, grk-2, hif-1, ida-1, jnk-1, K09E9.4, K11H12.9, kcc-2, kcnl-2, kin-1, kin-2, klu-1, klu-2, kvs-1, lgc-30, lgc-35, lgc-37, lgc-38, lgc-39, lgc-41, lgc-46, lgc-50, lgc-56,
lgc-57, lgc-58, lin-14, lite-1, lron-14, M03C11.1, madd-4, marc-5, mec-1, mec-18, mec-4, mec-9, mgl-2, mgl-3, mod-1, nac-3, nca-2, ncx-4, nhr-6, nlp-1, nlp-14, nlp-7, npr-1, npr-16, npr-18,
npr-27, npr-28, npr-3, odr-10, odr-3, olrn-1, pde-1, pde-3, pde-4, pdfr-1, plc-1, ptl-1, qui-1, rab-3, rab-37, rbf-1, rga-6, rimb-1, sad-1, saeg-1, sbt-1, scd-2, ser-2, ser-4, slo-2,
snet-1, sng-1, snn-1, snt-1, snt-3, snt-4, snt-7, sol-1, sta-1, sulp-1, syd-1, tag-180, tax-6, tbc-16, tbc-8, tmc-1, tom-1, tpa-1, trk-1, trp-1, trp-2, twk-17, twk-29, twk-43, twk-7,
twnk-1, tyra-2, tyra-3, ubc-17, ubc-21, unc-10, unc-103, unc-104, unc-13, unc-14, unc-17, unc-18, unc-2, unc-25, unc-36, unc-41, unc-43, unc-47, unc-58, unc-64, unc-7, unc-77, unc-79, unc-80, unc-9
